# hsa-let-7a-5p (part 4 of 4)

Organism: Homo sapiens
Source: DIANA-TarBase v9

Targets supported by HITS-CLIP, PAR-CLIP, qCLASH, continued:
TMX3, PDAP1, KAT5, IGF2BP3, FOSL2, SECISBP2L, B4GALT5, KDM2A, IRAK1, TMEM245, USP10, SLC6A8, TRPM7, PPP2R2A, UBE2K, SIKE1, PALM2AKAP2, TGM2, HOXA1, RFC1, SRPRA, EZR, RPUSD3, DDI2, TXNDC5,
PSMD7, MLLT1, ESRP2, POLG, RNPEPL1, SLC22A23, TUBGCP3, MYBL1, PNPO, COL4A1, GMPS, USP7, MLLT6, VIRMA, FANCL, PRR5-ARHGAP8, RUFY3, PIEZO1, JKAMP, PHIP, REV3L, FMC1-LUC7L2, CD2AP, TLE5, SMARCA5,
PLK3, ITPK1, FAM199X, APLP2, UGGT1, PLEKHA3, CYP26B1, PYURF, ALCAM, MT-CYB, HERC2, RALGAPA1, DLG1, UFL1, WDR6, ATXN7L3, EIF3J, RCHY1, NECTIN1, B3GALNT2, KCTD10, KRT80, SNW1, CCNB1, TRIM28,
PCDH1, SNX2, CCDC25, ALDH9A1, GGA2, DDIT4, AGRN, PCNX1, EIPR1, ESYT2, STT3B, MRPS9, PMPCB, WEE1, MTCL1, COPS2, HEXIM1, CSTB, CMAS, UBE4B, ARFGEF2, NRDE2, AKAP12, DDX41, TOE1,
ZNF778, TMED4, DENND5B, USP11, TPR, NEO1, BLTP3A, INPPL1, GSK3B, YBX1, VPS36, OSBPL11, ATE1, RTN3, RAPGEF1, PLK2, GAPDH, CAPRIN1, PHF19, NCKAP1, BRWD3, NUAK2, ABL1, UBE2V2, TFCP2,
ATP5F1B, BRD1, HDAC3, PPM1G, RPN2, AGPAT5, DYNC1H1, LRRC57, FERRY3, PSMD5, ITPR3, MAT2A, PRUNE1, KMT2B, TADA1, PPP2R1B, CISD2, FBXO21, CD44, GRAMD1A, PRKCA, KPNA3, SMPDL3B, USP34, SKIL,
RPS6KB2, RNF217, SYNGR2, LGALS1, TMEM115, MEX3A, THAP2, DENND4B, ZNF626, RBMS2, PLEC, BHLHE40, HLTF, HSPH1, PAPSS1, OGFOD1, CYBB, LACTB2, GMPPB, REEP5, CDC42BPB, PRKAR2B, RAB8B, ITM2B, TMEM135,
OSBPL10, GLB1, DCUN1D1, ZNF431, BIN3, NKAP, GAN, CDK8, ZFC3H1, EXPH5, CIC, E2F3, FRAS1, TNPO1, NCEH1, RPL23A, WDR55, DDX52, ATP6AP1, YAP1, DHX36, FUCA2, SLC30A7, ANKRD52, PSENEN,
DNAJA1, ICE1, CCDC87, GSPT1, CCNT1, SNRPC, KDM3B, DHX38, SIK1, BTAF1, SPNS1, EHD1, PPIF, GALK1, CRTC2, H4C15, HSPA9, FAF2, DERL1, MT-ND1, INTS4, TRA2B, YY1, XPO7, NEDD4,
RNF115, TSNAX, SDHC, TYRO3, CPSF4, MON2, SFSWAP, ZNF493, YWHAE, PDHB, RMP24, MAP3K11, KAT2A, HECTD3, WBP11, COL12A1, ATP6V1F, RNF103, IRS1, CAPN2, WDR77, EIF5A, TRIOBP, POLR2D, CEBPD,
ANP32A, DIP2B, MCM3AP, BRPF3, CTSA, DCPS, ZNF92, ZBED6, SDC1, TOM1L1, KDM6A, CLCN7, PFKFB3, PGAP6, AVL9, ARHGEF17, GPX8, RAD51C, TMEM161A, ARF4, MCM3, EXOC6B, ATL3, GET3, HIVEP1,
SLC20A1, INTS11, NFAT5, PSD3, KIF5B, MTCH2, PURB, DLX1, ADAM17, GRINA, RNF123, LOC128125822, MT-CO3, EIF4B, HSPG2, ARHGDIA, PWWP2A, CHP1, NCBP1, EIF3CL, LRCH1, SP1, SEC11A, HNRNPA3, CLDN1,
DLAT, RBBP7, USP5, SERBP1, AKT3, CDCA8, DYNLL2, EXOC8, RANBP10, SLC61A1, ZNF136, ENTPD7, BCL7A, GAB2, LIMK1, SF3A3, MTMR14, MYO1E, ARHGAP19, ZFYVE26, RSF1, MRPS2, SAMTOR, PLEKHM2, TRIM23,
MCM2, GPAT3, CSNK1D, TNFRSF1B, U2SURP, EFCAB14, CEBPB, HSPA4, TM2D2, CACUL1, UBN2, SMAD3, TNRC18, RALGAPA2, GCN1, COP1, KMT2A, DCP1B, HIF1AN, SDHA, BCAR1, RABGGTB, RMND5A, WBP2, EPG5,
GALNT18, EIF5B, CREB3L2, GABARAP, CLIC4, NSUN2, TET3, ATXN2L, COG1, EEF2, SCRIB, OSBP, NCAPG, FAM219A, CRTAP, C19orf53, LMTK2, CPOX, UBE2R2, SMAD7, ALMS1, VPS18, SYT7, MFN1, TNFSF10,
PBX2, UBAC2, DEPDC1, RBM39, CASP4, ZBTB11, BCR, EIF3L, LRRC1, ERH, UBE3C, ITGB8, WDR46, TMEM120A, DYNC2H1, CYP2R1, FBXO7, LRATD2, MIDN, SRM, BLTP3B, DOLK, KLF7, RIC1, AP2A1,
METTL14, SOX9, BAG3, PAWR, MED1, TRIP13, DVL3, JUNB, ISL1, TRAP1, TBC1D2B, SEC24C, JUN, SP3, MT-ND2, HM13, WDR48, ROCK2, TK1, NIPSNAP1, SNTB2, MOV10, HERPUD1, SLC16A3, RCC2,
LARP4, XPO4, SLC2A1, FBN2, PPP4C, MT2A, FN1, NIBAN2, GNAI2, PDLIM5, CARM1, RHOBTB3, MCFD2, IMMT, PDCD6IP, RECK, ICMT, FAM120A, RAB35, GIT1, DCP2, ZDHHC18, DSG2, SMURF2, ZNF548,
VPS13C, YWHAG, BAG6, TNFRSF10B, SRSF7, SLC10A7, HELB, EDEM3, ZNF646, APC, MTDH, OGFRL1, FBRSL1, ASF1B, DDX19A, ATF6B, ZCCHC3, REEP3, CDK13, ADAM9, CHAC1, AXL, VPS4A, PUS7L, GDE1,
PARVA, TRAF4, EMC1, SHMT2, GINS2, CAST, NEURL4, LAMA5, ERP29, DNAJC30, VPS4B, TSPAN17, ENSG00000254692, RUNX2, ZNF414, HAT1, GNA13, SRGAP1, TXNIP, MAP1B, AGPS, COPS8, ROR1, HEATR3, TMC6,
STRAP, VCPIP1, COL27A1, NIFK, RSBN1L, FLNB, SLC35F5, SP100, RPLP0, RBM27, LDB1, ATP2A3, STRN, MRPL44, RBM33, EMD, EML4, GRK2, CCDC71L, ACTR3, CKAP2, ATMIN, DCAF6, OTUD5, SLC1A4,
LRP1, BDP1, ATP5PO, SAP18, CXCL8, YAF2, CAPZA1, STOML2, PRKCE, BLOC1S2, MINDY2, DYSF, STIP1, TRIM44, SETD1B, ZNF763, GYS1, PSME4, TPM3, ATP6V1B2, CD46, MAP4K3, MAP1S, FZD5, SAP130,
SRP72, MKNK2, EIF2B4, ZC3HAV1L, NEDD8, MTMR6, BSDC1, SF3B3, ACTN1, PODXL, MTAP, PRSS8, USP46, MBOAT1, ALOX5AP, MRC2, LRIG1, SPG11, SEC62, ZNF653, PAPOLA, JMY, ACTR2, TMEM170A, SMC3,
MT-ND3, LRRC47, COX8A, LSM3, PM20D2, GFPT1, ITPKC, SNX1, HTT, MESD, PITPNA, ARHGEF12, DCTN5, YRDC, GMFB, PITPNB, PTAR1, CREBBP, NUP205, PPP6C, MSI2, RNF20, C6orf62, MARS1, CHPF,
EEF1G, TENT4A, HMGB2, SMG1, REXO1, LOC112694756, SNU13, NOP9, MAN1A2, FHIP2B, RAB11B, RPRD2, SLC7A11, KIAA0930, SLC30A6, EAF1, EEF1AKMT4, CLTA, CPA4, GTPBP10, TCF12, ITGB4, SRSF9, MOGS, DGKH,
XRN1, SUPT16H, ISG20L2, FZD7, CIAO1, MAPKAPK2, COA7, ARRDC3, TPP2, NOC3L, HIF1A, EIF4EBP1, RBL1, POMT2, C5orf15, PPME1, ATAD2B, PNPLA6, P3H1, ENAH, TNKS2, SCD, CHD3, BCAT1, BRK1,
TRAM2, NHLRC2, ADSS2, CAPN1, ZNF430, ZNF275, DUS1L, GLO1, PDS5A, KRT19, COMMD2, DTX4, HAUS6, VPS35, DSP, DAZAP2, VIM, MRFAP1, CHCHD1, PTBP1, MNT, CLCF1, PARD3, ENSG00000250644, ZNF791,
UBR3, FLII, XPO6, OVOL1, MRPS35, PTPN1, BLTP2, CBFA2T2, MOSPD3, TBCD, POLR1B, YIF1A, VEZT, BAG5, ADCY3, ZZEF1, SLC12A2, POLR1E, SP4, CHD1, KALRN, API5, SOWAHC, SMARCC2, MARK3,
SEL1L3, NHSL3, ZNF827, NPEPPS, SP2, LMAN2L, PREB, PSAP, SLAIN2, UPF1, SLC16A13, SLC71A2, FBXW4, ZYX, COPE, HIC1, GEMIN5, GYG1, MXRA7, FNIP1, LEMD3, MICAL2, ZFR, FEM1B, ATPAF1,
MN1, ATIC, FLNC, MT-ND4L, VPS13D, HEXA, ARAF, RAC1, FGD1, INSIG1, C8orf58, RAPGEF2, SF3B4, RBBP4, MAML1, CACFD1, MINK1, TOMM20, SLC3A2, RRM1, MSANTD7, MAP3K4, OPA3, CDK16, RNF114,
MYO1C, PCMTD1, TOP2A, PDZD8, COX10, UTRN, TAF4, KDM3A, TUBA1A, TMEM234, ZNF211, SERINC1, TRIM8, PAICS, TNKS, MAP3K7, PARP14, TCERG1, EEIG1, TPP1, COQ10B, PRDM4, PABIR1, EIF3G, ASIC1,
ACBD3, EIF3M, LMAN1, E2F8, RNFT1, KLF4, CPSF1, MOB1A, CASC3, ANKRD28, PEX11B, QSER1, IGBP1, POLR1F, SGSH, MT-ND4, VAC14, PEDS1-UBE2V1, H2AC12, SET, ABCF2, DUSP7, ZNF354B, TULP4, TMED8,
FTH1, NUP133, ATR, CDV3, B2M, MBD6, AMD1, PAFAH1B3, KCMF1, XRN2, TMEM214, GORASP2, NR1D2, CIAO2A, PHKB, RRM2B, FBXO28, EIF1, TMEM38B, ITGA6, HYOU1, MRGBP, DSC2, SETX, WDR26,
KMT5C, DDA1, SMCHD1, ZNF207, CAPNS1, HDAC7, SEC24A, E2F4, EPHA2, PPP3CC, DHTKD1, LRP8, BMP5, SF3B1, MPZL1, GABARAPL1, RBCK1, RUSF1, MPV17, UBXN2B, MANEAL, CRYBG3, SMCR8, ARHGAP28, PRRC2A,
UTP6, SPCS3, TRAPPC2L, ACADVL, FKBP9, AUP1, GPI, DIP2C, PABPC1, HIRA

Targets supported by HITS-CLIP, qCLASH (369):
JPH1, TOMM40, TIMM29, KIF13A, GET4, SENP3-EIF4A1, SLC67A2, ENSG00000289517, CCDC50, PDK3, WNT2B, TRMT112, FDX1, ANAPC4, MALL, SELENOT, TPI1, GALNT7, BICD1, RFT1, TCP1, TRAPPC13, PRODH, GSTM3, ENSG00000257921,
LCMT1, PRKAG2, WRNIP1, IFT70B, ENSG00000262660, DNPEP, ENSG00000285641, GPX1, C1orf50, RAB1B, CHMP3, MIF, ENSG00000256861, OXSR1, ARSB, A1BG, EIF5, CACNA2D1, ZNF426, SEPTIN10, NOP58, CEBPZ, CNEP1R1, AHCYL1, UFM1,
ARHGAP23, POU6F2, RPL7L1, PPP2R5A, TUG1, TF, CITED4, CNTNAP5, ENSG00000284431, MAT2B, TIMM17B, BCAS2, DHX40, ABCD3, MMP16, GSAP, THOC6, ANK3, VPS33B, ERGIC3, NIT2, DOCK10, IQCJ-SCHIP1, PCCA, CPPED1,
ALG13, PYGB, ATP5F1E, NPRL3, TMT1B, ZRANB1, SPNS2, NAA16, DYNC1LI2, EFR3A, ZNF253, MCTP1, NARF, SASH1, CARMIL1, RNLS, ABI3, ALDH2, KIAA1586, PSAT1, VLDLR, ENSG00000285839, H4C4, PPM1E, VHL,
PRPS2, PRSS22, AK5, UBXN4, TMEM120B, ENSG00000288894, PKP2, GPR39, ZNF182, FBXO32, RBM14-RBM4, TTC21B, ENSG00000259522, RYR2, COG3, RAB6A, ENSG00000268400, MAGI1, PPIL4, TMEM256-PLSCR3, CASK, MRPL20, ABCB8, RPL13, FTL,
ALG8, PPP1R3D, NOS1AP, NOMO3, ZNF180, CHGA, POLA1, SUPV3L1, ING3, MIER2, POLR3C, RLIG1, LEF1, C2CD5, SMIM10L3, IPO13, DNAJC15, PLRG1, RNF135, NOM1, NOLC1, COG4, SLC35D1, MAPK8IP1, ARHGEF38,
CALM3, ST13, PTDSS2, DUSP6, PHF2, ZNF680, ITPR2, PLLP, PCF11, CACNG8, PLK4, ANKRD26, FCHO2, MAP9, RCOR1, COBLL1, GLTP, SGPP2, INTS2, SLC38A6, AKIRIN2, DDX28, TMEM150A, AC132217.2, LIMD2,
PHKA1, PLTP, GSR, RFK, SS18, PLEKHA7, F3, CCZ1, DEPDC1B, JAGN1, DCTN2, EVC, HSDL2, SWSAP1, HEATR5B, TUBE1, CCDC90B, CENPC, ZNF681, XPC, MTA2, EFNA1, PRMT9, ITGB5, PLPP6,
RAB2A, MPI, CCDC117, ZNF282, STOML1, PER3, CDC123, CAMTA1, ARPC4, PGAM1, SNX27, SBF2, OSTC, ZNF622, SH3KBP1, RARS1, DIAPH3, COL4A5, TUFM, BBS5, CISD1, H4C12, LTBP1, PEX14, TLE1,
ZFPM1, ATP5MF-PTCD1, ACTRT3, CYBRD1, PKD2, RANBP17, ELF3, CD47, DYNC2I1, BTBD1, TRIM37, NHS, NDUFA5, RGPD6, PDGFC, COXFA4, YWHAQ, ENSG00000259529, SIRT1, KIF13B, CYP20A1, DOCK2, RAN, CTTNBP2, MBOAT2,
ITGB3, SHISA9, ENSG00000285238, RPL22L1, FAM120B, NEB, EIF4A2, RNF7, TMEM54, LMCD1, SLCO4C1, NT5DC1, MAP7, CHORDC1, PUF60, HAGH, SMU1, TMX2-CTNND1, BOD1L1, DISC1, ACOX1, SMC2, NEMF, COX5A, GPC4,
MATN3, ZDHHC17, COTL1, HACL1, PABPC4, UBASH3B, CLMP, PCDHAC2, ADGRB3, ENSG00000256349, HADHA, SEPSECS, RCOR3, PLEKHO2, GNPAT, NDFIP1, NOMO1, ME1, CDK5R2, FGD4, EWSR1, AFG3L2, PCYT2, RBM41, RBM34,
CSNK1A1, FAM91A1, TRPC4AP, ITGA2, DDX21, NUP85, ING1, ADAMTS12, ZDHHC12, RASA2, HHIP, IGSF9B, LAMP2, EPAS1, MNAT1, ENSG00000256206, IDH3G, CEP76, MCM8, TRMT13, GPATCH3, TTC7B, ARHGAP42, DCDC2, CMTM3,
CPLANE1, YWHAH, UBQLN1, ZDBF2, ATAD3B, ZNF141, TMEM131, SHC4, SLC15A2, RAB1A, DPY19L1, CACHD1, DTX3L, IL31RA, CCNYL1, TSPAN13, ENSG00000264324, MOCOS, TIGD5, PPID, RPL18A, MAGI2, ADH5, UNC13D, TMEM107,
IPMK, P2RX5-TAX1BP3, BUB1, RAB13, CTDP1, MAP2K2, TPD52L2, RPL37, SPTY2D1, TUBB4B, USP32, NABP1, FGFR3, MRPL13, SLC25A43, NPC2, EIF2S3, URGCP-MRPS24, LRPPRC

Targets supported by Luciferase Reporter Assay, PAR-CLIP, Western Blot (1):
CCR7

Targets supported by Microarrays (5):
- PPP2R3C (protein phosphatase 2 regulatory subunit B''gamma)
- INHBC (inhibin subunit beta C)
- VSNL1 (visinin like 1)
- TIMP4 (TIMP metallopeptidase inhibitor 4)
- H2BC12L (H2B clustered histone 12 like)

Targets supported by Microarrays, PAR-CLIP (10):
- BACH1 (BTB domain and CNC homolog 1)
- BID (BH3 interacting domain death agonist)
- CYP1B1 (cytochrome P450 family 1 subfamily B member 1)
- LEFTY1 (left-right determination factor 1)
- LEFTY2 (left-right determination factor 2)
- MEAK7 (MTOR associated protein MEAK7)
- NOP16 (NOP16 nucleolar protein)
- PUDP (pseudouridine 5'-phosphatase)
- RNF6 (ring finger protein 6)
- ZNF124 (zinc finger protein 124)

Targets supported by Microarrays, qCLASH (1):
PEBP1

Targets supported by PAR-CLIP (1437):
ABHD14A, ABHD15, ABHD8, ABITRAM, ABRAXAS1, ACAT2, ACO2, ACSM3, ACTMAP, ACY3, ACYP1, ADAM15, ADAMTS18, ADAMTSL4, ADAT3, ADCK2, ADCY7, ADGRE1, ADGRF1, ADGRG5, ADM5, ADORA2A, ADPGK, ADRA2C, AFMID,
AGFG2, AGTRAP, AHR, AICDA, AIG1, AIPL1, AK2, AKAP17A, AKR1A1, AKR7A2, AKT1S1, AL157392.5, ALDH16A1, ALDH3A2, ALG11, ALKBH3, ALKBH5, ALPK3, ALX1, AMMECR1, AMPD3, ANAPC1, ANAPC15, ANAPC5, ANKEF1,
ANKRD10, ANKRD13B, ANKRD23, ANKRD54, ANKS6, ANO2, ANO5, ANXA4, AOC1, AP1G2, AP5Z1, APBA3, APELA, APLN, APOBEC3A, APOBEC3D, APOBEC3F, APOLD1, APTX, AQP3, AREL1, ARF5, ARHGAP11A, ARHGAP30, ARHGAP45,
ARHGEF2, ARHGEF3, ARHGEF5, ARHGEF9, ARMC5, ARSA, ARSD, ASAH2, ASB13, ASB8, ASIC3, ATAD2, ATF5, ATF7, ATG101, ATG9B, ATP13A3, ATP1B2, ATP5F1C, ATP5IF1, ATP5MC2, ATP5MK, ATP6V1D, ATP6V1H, ATXN7-1,
AZI2, B3GALT5, B3GNT5, B4GALNT4, BAD, BAK1, BARHL1, BASP1, BBC3, BCAR3, BCAT2, BCCIP, BCKDK, BCL11A, BCL2L10, BECN1, BET1L, BLCAP, BLK, BLNK, BLOC1S3, BLOC1S6, BMI1, BMP3, BMPR1B,
BMX, BNC2, BPGM, BRAT1, BRI3, BSCL2, BSPRY, BTG1, BTN2A1, BTN2A2, C11orf58, C12orf75, C13orf46, C15orf61, C16orf46, C18orf54, C19orf44, C1GALT1, C1orf216, C1orf35, C1orf52, C1QL1, C1QTNF6, C1RL, C2,
C20orf96, C22orf46P, C3orf38, C8orf33, CACNB3, CACNG5, CACYBP, CADM1, CALD1, CALHM2, CAPG, CAPN10, CARD8, CARMIL2, CASP10, CASP8, CASP8AP2, CAVIN1, CAVIN3, CBFB, CBLN3, CBR1, CBX8, CBY1, CCDC116,
CCDC12, CCDC14, CCDC166, CCDC171, CCDC174, CCDC28B, CCDC32, CCDC43, CCDC71, CCDC9, CCDC97, CCM2L, CCN1, CCN3, CCNI2, CCNO, CCR1, CD22, CD226, CD274, CD48, CD69, CD74, CD80, CDADC1,
CDC14B, CDC25C, CDC42EP1, CDC42EP3, CDC7, CDCA3, CDCA5, CDH3, CDK2AP2, CDK3, CDKAL1, CDKN2A, CDR2, CDX2, CEACAM19, CENPH, CENPV, CEP104, CEP162, CEP290, CEP63, CFAP107, CFAP54, CFAP68, CFL1,
CHAC2, CHAF1B, CHAMP1, CHEK2, CHMP1A, CHMP5, CHPF2, CHRNA7, CHRND, CHST4, CHST9, CHTF18, CHURC1, CILP2, CIRBP, CIROP, CIRSR, CKAP4, CLASRP, CLBA1, CLCC1, CLCN2, CLDN12, CLDN15, CLDN16,
CLDN4, CLDN7, CLDND1, CLEC2D, CLIC1, CLK3, CLN5, CLNK, CLNS1A, CMC1, CMPK2, CNGB1, CNIH4, CNKSR1, CNOT8, CNTRL, CNTROB, COA3, COBL, COL11A2, COL9A2, COLEC12, COMMD4, COQ7, COQ9,
COX16, COX6C, COX7C, CPLX3, CPNE7, CPVL, CR2, CRAT, CREB3, CREBZF, CRIPTO, CRLF1, CRYBG2, CTNNA1, CTSC, CTU1, CWC15, CXADR, CXCL1, CXCL10, CYB561A3, CYB5R3, CYC1, CYGB, CYP2S1,
CYP4F11, CYREN, CYSTM1, CYTIP, DAB2, DAPP1, DCAF4L1, DCLK2, DCXR, DDB2, DDIAS, DDIT3, DDTL, DDX27, DDX47, DDX60L, DEAF1, DENND2A, DEPDC7, DGCR8, DGUOK, DHX37, DIPK2A, DKC1, DLL1,
DLX4, DMC1, DMKN, DNAH1, DNAH6, DNAJB4, DNAJC19, DNAJC22, DNAJC9, DNASE1, DNASE2, DNLZ, DOHH, DOK1, DONSON, DPCD, DPF1, DPH2, DPH6, DPP7, DPPA4, DRAM1, DSC3, DSN1, DUSP13B,
DUSP23, DUSP28, DUT, DVL2, DXO, DYNC2LI1, DYRK3, DZIP1L, E4F1, EBF1, EBP, ECSIT, ECT2L, EEF1AKMT2, EEIG2, EGF, EGLN3, EGR2, EID2, EIF2AK2, EIF2B5, EIF2D, EIF3H, EIF5AL1, EIF6,
ELMO2, ELOC, EME2, EMG1, EMP3, ENOX1, ENSG00000204422, ENSG00000255730, ENSG00000258674, ENSG00000258881, ENSG00000285304, ENTPD1, ENTPD2, ENY2, ERCC2, ERI1, ERN2, ERO1B, ERRFI1, ERVMER34-1, ESAM, ESPN, ETFBKMT, ETV6, EVA1B,
EXOC7, EXOG, F5, FAAP20, FADS1, FAM110A, FAM120AOS, FAM131A, FAM133A, FAM13A, FAM161B, FAM162A, FAM167A, FAM177A1, FAM222A, FAM53C, FANCC, FANCE, FANCG, FAS, FASTK, FBRS, FBXL19, FBXL3, FBXL6,
FBXO27, FBXO34, FBXO48, FBXO9, FCGR2B, FCGRT, FCHSD1, FCRL1, FGF18, FGFBP2, FHAD1, FIGN, FIRRM, FIZ1, FKBP11, FKRP, FLOT2, FLYWCH1, FMC1, FOXA3, FOXN4, FOXO4, FOXP3, FPGS, FPGT,
FPGT-TNNI3K, FRMD4B, FSIP2, FUT1, FXYD5, FYTTD1, GAB3, GABPB2, GABRQ, GABRR1, GADD45GIP1, GAK, GALE, GALNS, GALNT14, GALNTL6, GAR1, GARRE1, GAS2L1, GATM, GCC1, GFI1, GGNBP2, GINS3, GINS4,
GIPR, GJA3, GJB2, GJB5, GJB7, GLIPR2, GLMP, GLRX5, GM2A, GNB3, GNG2, GNL2, GNL3L, GNPDA2, GOLGA8B, GPAM, GPR149, GPR161, GPR183, GPR62, GPSM3, GRAMD2A, GRID2IP, GRIP1, GSKIP,
GSTK1, GSTM4, GSTO1, GTF2H2, GTF3C5, GTPBP2, GTPBP3, GTPBP6, GTSF1, GUCA1B, GUK1, H2AC13, H2AC21, H2AZ1, H2BC14, H2BC15, H3-3B, H3C11, HACD4, HARS2, HAS1, HAS3, HAUS5, HBE1, HBS1L,
HCLS1, HCN4, HDAC2, HDGF, HELQ, HEYL, HINT1, HLA-C, HLA-DQA1, HLA-DRA, HLX, HMG20B, HMGCR, HNRNPH1, HNRNPU, HOMER2, HOXA13, HOXA6, HOXA7, HOXA9, HOXB3, HOXC6, HOXD11, HPS1, HPS6,
HS1BP3, HS3ST6, HSBP1, HSD17B1, HSPA5, HSPB8, HTR1D, HYAL4, HYCC1, ICOSLG, ID3, IDH3A, IDUA, IFI44, IFIT3, IFITM2, IFITM3, IFNGR2, IFNLR1, IFT43, IGSF1, IKZF1, IL10, IL15, IL1A,
IL1B, IL2RB, IL2RG, IMPDH2, INAVA, INCENP, ING5, INHBA, INKA2, INO80B, INPP5D, INSIG2, INTS12, INTS13, IPO4, IQCC, IRAG2, IRF2BPL, IRF4, IRF5, IRF6, IRF8, IRF9, IRX4, ISL2,
ITGA3, ITGA4, ITGB1, IVD, JAK3, JCAD, JMJD1C, JMJD8, JRK, KANK3, KAZN, KCNC4, KCND1, KCNG1, KCNH2, KCNH6, KCNJ14, KCNK15, KCNQ1, KCNQ4, KCTD1, KCTD14, KCTD19, KDELR2, KIF26A,
KIFC3, KLC1, KLF13, KLF14, KLF16, KLF17, KLHDC4, KLHL23, KLHL28, KLK2, KLK3, KLK4, KLRD1, KREMEN1, KRTAP12-4, KRTAP4-4, KSR1, L2HGDH, LAGE3, LAMP3, LAMTOR4, LARP6, LARP7, LAT2, LCK,
LCT, LDLRAD2, LDOC1, LENEP, LEPROTL1, LETM2, LHFPL5, LILRB1, LIMD1, LIMS3, LIMS4, LIN28A, LIN28B, LINGO1, LMAN2, LNX2, LPAR3, LRATD1, LRRC40, LRRC51, LRRC52, LRRC56, LRRC8C, LRRFIP1, LRRK2,
LSM1, LSM10, LSM12, LSM2, LSM5, LSM6, LSS, LURAP1, LYN, LYPLAL1, MACC1, MAFF, MAGEA10, MAGEA2B, MAGEB2, MAP3K14, MAP3K19, MAP3K20, MAP4K1, MAP7D2, MAPK11, MARCHF2, MBP, MCCC2, MCM5,
MCRIP1, MCRIP2, MCRS1, MDFI, MDK, MECP2, MED11, MED21, MED31, MELK, METAP1D, METRN, METTL21A, METTL25B, METTL8, METTL9, MFAP3, MFGE8, MGARP, MGAT3, MGLL, MGST1, MGST3, MICOS10, MICOS13,
MIMS1, MKS1, MMAA, MNMIP1, MOB1B, MOK, MON1A, MPC1, MPDU1, MPEG1, MPHOSPH6, MPIG6B, MREG, MROH6, MRPL10, MRPL14, MRPL19, MRPL28, MRPL3, MRPL34, MRPL37, MRPL49, MRPL52, MRPS12, MRRF,
MS4A1, MSI1, MSMP, MSN, MST1R, MTERF2, MTFR1, MTHFS, MTIF3, MTRNR2L6, MTRNR2L8, MTRR, MUC22, MUC5B, MVB12A, MYBPH, MYEOV, MYH14, MYLK2, MYO18B, MYO7B, MYT1, MZB1, MZT1, MZT2A,
N4BP1, NAA11, NAA20, NAA40, NACA, NAF1, NAPRT, NAT1, NCSTN, NDEL1, NDUFA12, NDUFA2, NELFA, NEU3, NFATC1, NFKB1, NFKBIA, NGLY1, NIP7, NIPAL1, NKD1, NKD2, NKIRAS2, NKX1-2, NKX2-1,
NKX2-8, NKX3-1, NLRP7, NME1-NME2, NME4, NMU, NOA1, NOS3, NPC1L1, NPIPB5, NPR2, NQO2, NR1H3, NRG1, NRG2, NRG4, NRSN2, NRTN, NSDHL, NTHL1, NUBP2, NUCLEOLIN, NUDCD1, NUDT5, NUDT9,
NUP42, NUP88, NXN, NXPH3, NYAP1, OARD1, OAS2, OASL, OAZ3, OGFOD3, OGG1, OPN3, OR10T2, OR51B4, OR5B12, OR5B21, OSBP2, OSBPL7, OSGIN1, OSGIN2, OSR2, OTUD4, P2RY10, P2RY6, P4HA1,
PACRGL, PACSIN3, PAFAH1B2, PARD6G, PARP10, PARP15, PARP16, PCBD1, PCBP4, PCCB, PCDHB2, PCED1B, PCLAF, PCMTD2, PCNX4, PCSK5, PCTP, PDCD2L, PDE3B, PDE4D, PDLIM2, PDP1, PDP2, PEAR1, PELI2,
PEX10, PEX16, PHB1, PHEX, PHLDA2, PIDD1, PIGC, PIGL, PIK3C2A, PIK3CD, PIK3R5, PINK1, PINX1, PIP4P1, PISD, PITX2, PIWIL1, PKN3, PLCL2, PLCXD2, PLEKHB1, PLEKHB2, PLEKHG4B, PLEKHJ1, PLK1,
PLPP2, PML, PMM2, PMP22, PNKD, PNMA5, PNO1, POLD3, POLDIP3, POLE4, POLR2G, POLR3E, POLR3F, POR, POU2F2, PPA1, PPAN-P2RY11, PPARA, PPARGC1A, PPAT, PPIA, PPIB, PPL, PPM1B, PPM1D,
PPP1CA, PPP1R3C, PPP1R3E, PPP2R2D, PPP3R1, PRAC1, PRAME, PRCC, PRCP, PRDM11, PRICKLE1, PRKAB1, PRKAR1A, PRKCH, PRMT6, PROCR, PROK2, PRPF40B, PRR14, PRR15, PRSS12, PRSS21, PRSS23, PRXL2B, PSMA3,
PSMA4, PSMG4, PSTPIP2, PTAFR, PTCD1, PTGES2, PTGR1, PTMS, PTPN2, PTPN22, PTPN6, PTPRH, PTPRS, PTRH2, PUM3, PXDC1, PXT1, PYM1, QPRT, QTRT2, RAB11A, RAB11FIP5, RAB15, RAB25, RAC2,
RAD9A, RADIL, RAG1, RAP1GAP2, RARG, RASGRP4, RASSF8, RB1, RBIS, RBM15, RBM45, RBMX, RBMXL3, RCE1, RDH13, RDM1, REC8, RELL1, RELT, REM2, RERE, REXO4, RFX2, RGS14, RGS19,
RGS2, RHOF, RHOH, RHOV, RIPOR1, RMC1, RMI2, RNASEH2C, RNASEK-C17orf49, RND2, RNF146, RNF170, RNF187, RNF229, RNF38, RPGRIP1L, RPL11, RPL22, RPL23, RPL27A, RPL28, RPL3, RPL32, RPL37A, RPL6,
RPLP2, RPP25, RPRD1B, RPS11, RPS12, RPS15, RPS21, RPS25, RPS4X, RPS4Y1, RRM2, RTL8A, RTN4, RTN4R, RUNX1, RWDD1, RXFP3, RXRA, RYK, S100A10, S100A11, S100A3, S1PR3, SACK1A, SACK1F,
SAMD4A, SAMD5, SAP25, SAPCD2, SARM1, SASS6, SAT2, SATB2, SBF1, SCAND3, SCARB1, SCARF2, SCFD1, SCGB3A2, SCN4A, SCRT1, SDC4, SDF2, SDF2L1, SDF4, SDR39U1, SDR42E1, SEC14L4, SEC22C, SEC31B,
SECTM1, SELENOI, SEMA3A, SEMA3F, SEMA4A, SEMG2, SEPTIN1, SERPINA11, SERPINB13, SERPINB2, SETD7, SFPQ, SGPL1, SH2D3A, SH2D4B, SH2D5, SH3GL1, SHISAL1, SIGLEC14, SIGMAR1, SIRAL1, SIVA1, SLAMF1, SLAMF6, SLAMF7,
SLC12A9, SLC13A4, SLC16A11, SLC16A5, SLC24A1, SLC25A1, SLC25A12, SLC25A19, SLC29A3, SLC35E4, SLC35F3, SLC36A1, SLC37A4, SLC39A7, SLC4A11, SLC52A2, SLC60A2, SLC7A6OS, SLC9A5, SLX1A, SMAD9, SMARCD3, SMDT1, SMIM15, SMIM8,
SMKR1, SMOX, SMTN, SMUG1, SNAI1, SNAPIN, SNHG32, SNRK, SNRPA, SNX31, SOWAHD, SP140, SP140L, SPATC1, SPC24, SPC25, SPCS1, SPESP1, SPG7, SPIN3, SPINT2, SPIRE2, SPMIP1, SPN, SPRY1,
SPTBN5, SQSTM1, SRP19, SRSF5, SRSF6, SSH3, SSNA1, SSR1, SSX3, ST3GAL4, STAG2, STARD5, STAT2, STK11, STMP1, STXBP2, SUGP1, SUMO3, SUSD2, SYDE2, SYK, SYNC, SYNE3, SYNE4, SYPL2,
SYTL3, SYVN1, SZRD1, TAB1, TACR3, TADA3, TAF12, TAF9, TAFAZZIN, TAGAP, TALDO1, TAP2, TAPBP, TAS2R5, TBC1D10B, TBC1D5, TBC1D8, TBL2, TBX21, TBXA2R, TCF15, TCF19, TCF3, TCF7, TCF7L1,
TCP11L1, TECR, TENT5A, TERF2, TEX19, TEX261, TFAP4, TFEB, TG, THAP6, THOC3, THSD4, TIFA, TIGIT, TLE2, TLR6, TLR9, TM2D3, TMBIM6, TMC1, TMCO1, TMEM123, TMEM125, TMEM134, TMEM138,
TMEM151B, TMEM156, TMEM171, TMEM179B, TMEM222, TMEM223, TMEM230, TMEM39B, TMEM41A, TMEM70, TMEM74, TMEM79, TMEM81, TMEM86A, TMEM86B, TMEM94, TMPRSS2, TMUB1, TNF, TNFRSF10C, TNFRSF10D, TNFRSF12A, TNFSF12, TNFSF14, TNK1,
TNNT1, TOMM22, TOMM5, TOP3B, TOR2A, TOR3A, TP53, TP53I11, TP73, TPD52, TPO, TPRG1, TPRN, TRAF2, TRAF3, TRAIP, TRAPPC4, TRIM13, TRIM14, TRIM16, TRIM29, TRIM4, TRIM58, TRIM6, TRIM65,
TRIM72, TRPV1, TRUB2, TSC22D4, TSEN54, TSGA10, TSLIG3C, TSPAN33, TSPO, TSR2, TTC31, TTC33, TTC5, TTC7A, TTI2, TTK, TTLL3, TULP2, TULP3, TUSC2, TUT1, TXNL4A, TYW2, UBC, UBE2D1,
UBE2D2, UBE2D4, UBXN2A, ULBP1, ULBP2, ULK4, UPK3B, UPP1, UPRT, UQCC4, UQCRFS1, URGCP, URI1, USB1, USP39, UTP15, UTP4, UXT, VCF1, VCL, VDR, VEPH1, VPS37C, VPS52, VRK3,
VRTN, VSIG10, VWA7, WAS, WBP1L, WDR12, WDR24, WDR37, WDR4, WDR41, WDR5B, WDR70, WDR82, WHRN, WSCD1, WTAP, XRCC3, XRCC6, XTBD1, YAE1, YARS2, YEATS2, YTHDC1, ZBTB17, ZBTB3,
ZBTB35, ZBTB38, ZBTB45, ZBTB47, ZBTB48, ZBTB49, ZDHHC24, ZFP30, ZFP57, ZFP62, ZFP69B, ZFP90, ZKSCAN5, ZNF101, ZNF16, ZNF195, ZNF197, ZNF208, ZNF215, ZNF217, ZNF235, ZNF268, ZNF28, ZNF320, ZNF347,
ZNF367, ZNF37A, ZNF394, ZNF395, ZNF397, ZNF425, ZNF429, ZNF432, ZNF439, ZNF443, ZNF444, ZNF449, ZNF45, ZNF467, ZNF470, ZNF473, ZNF487, ZNF501, ZNF518A, ZNF525, ZNF544, ZNF547, ZNF549, ZNF551, ZNF559,
ZNF559-ZNF177, ZNF561, ZNF578, ZNF586, ZNF599, ZNF605, ZNF614, ZNF621, ZNF665, ZNF672, ZNF678, ZNF695, ZNF706, ZNF714, ZNF716, ZNF718, ZNF726, ZNF727, ZNF728, ZNF77, ZNF771, ZNF772, ZNF780A, ZNF780B, ZNF800,
ZNF808, ZNF816, ZNF821, ZNF829, ZNF83, ZNF850, ZNF852, ZNF90, ZNF91, ZSWIM5, ZW10, ZWINT

Targets supported by PAR-CLIP, qCLASH (73):
- ACTR6 (actin related protein 6)
- ANO1 (anoctamin 1)
- ANO9 (anoctamin 9)
- ARL2 (ARF like GTPase 2)
- ATP8B3 (ATPase phospholipid transporting 8B3)
- BEND7 (BEN domain containing 7)
- BLMH (bleomycin hydrolase)
- CCNE1 (cyclin E1)
- CLPTM1L (CLPTM1 like)
- DCAF12 (DDB1 and CUL4 associated factor 12)
- DNTTIP2 (deoxynucleotidyltransferase terminal interacting protein 2)
- DRG1 (developmentally regulated GTP binding protein 1)
- DYNLT1 (dynein light chain Tctex-type 1)
- EDF1 (endothelial differentiation related factor 1)
- FIP1L1 (factor interacting with PAPOLA and CPSF1)
- FOXD1 (forkhead box D1)
- FOXE1 (forkhead box E1)
- GCFC2 (GC-rich sequence DNA-binding factor 2)
- GRHPR (glyoxylate and hydroxypyruvate reductase)
- GRWD1 (glutamate rich WD repeat containing 1)
- GSK3A (glycogen synthase kinase 3 alpha)
- H1-10 (H1.10 linker histone)
- H3C8 (H3 clustered histone 8)
- HES4 (hes family bHLH transcription factor 4)
- HNF4A (hepatocyte nuclear factor 4 alpha)
- HOXB4 (homeobox B4)
- HSPA1B (heat shock protein family A (Hsp70) member 1B)
- ISY1-RAB43 (ISY1-RAB43 readthrough)
- KCTD5 (potassium channel tetramerization domain containing 5)
- KIF2C (kinesin family member 2C)
- KIFC1 (kinesin family member C1)
- KLC2 (kinesin light chain 2)
- LSM4 (LSM4 homolog, U6 small nuclear RNA and mRNA degradation associated)
- MPV17L2 (MPV17 mitochondrial inner membrane protein like 2)
- MT1E (metallothionein 1E)
- NOB1 (NIN1 (RPN12) binding protein 1 homolog)
- NPM1 (nucleophosmin 1)
- NPM3 (nucleophosmin/nucleoplasmin 3)
- NSMCE3 (NSE3 component of SMC5/6 complex)
- NTSR1 (neurotensin receptor 1)
- PARD6B (par-6 family cell polarity regulator beta)
- PCBP1 (poly(rC) binding protein 1)
- PGGT1B (protein geranylgeranyltransferase type I subunit beta)
- PITPNM1 (phosphatidylinositol transfer protein membrane associated 1)
- PNPLA2 (patatin like domain 2, triacylglycerol lipase)
- POLL (DNA polymerase lambda)
- PPT1 (palmitoyl-protein thioesterase 1)
- PTCH2 (patched 2)
- RAB34 (RAB34, member RAS oncogene family)
- RBMS3 (RNA binding motif single stranded interacting protein 3)
- RNF43 (ring finger protein 43)
- RPL41 (ribosomal protein L41)
- RPS3 (ribosomal protein S3)
- SDHB (succinate dehydrogenase complex iron sulfur subunit B)
- SH3BP5L (SH3 binding domain protein 5 like)
- SLC25A10 (solute carrier family 25 member 10)
- SLC25A33 (solute carrier family 25 member 33)
- SNAPC2 (small nuclear RNA activating complex polypeptide 2)
- SOD1 (superoxide dismutase 1)
- SPCS2 (signal peptidase complex subunit 2)
- SSR3 (signal sequence receptor subunit 3)
- STRN3 (striatin 3)
- STX4 (syntaxin 4)
- TBX3 (T-box transcription factor 3)
- TIMP2 (TIMP metallopeptidase inhibitor 2)
- TMEM127 (transmembrane protein 127)
- TPGS2 (tubulin polyglutamylase complex subunit 2)
- TRIAP1 (TP53 regulated inhibitor of apoptosis 1)
- TRIM39-RPP21 (TRIM39-RPP21 readthrough)
- UBE2S (ubiquitin conjugating enzyme E2 S)
- WNT7B (Wnt family member 7B)
- ZNF773 (zinc finger protein 773)
- ZXDA (zinc finger X-linked duplicated A)

Targets supported by Western Blot (1):
SOX2

Targets supported by qCLASH (158):
ADAMTS3, ADAP2, AFG1L, AOX1, AP3S1, ASCL2, ATP5MC3, ATP6V0C, BDNF, BIRC5, C2orf72, CARD10, CCBE1, CCDC9B, CCT7, CD58, CDCA7, CKS1B, CLDN3, CLPP, CLYBL, CMSS1, CNGB3, COX11, CYBA,
DECR1, DNAAF2, DNTTIP1, DSG3, DYNC2I2, EBPL, EMC7, ENSG00000255663, ENSG00000267748, ENSG00000282988, ENSG00000285130, ENSG00000287725, ENSG00000290263, ERICH2, ETHE1, F8A3, FKBP1A, GATAD1, GNG10, GOLGA6L10, GOLGA6L9, GSG1, GSTP1, H1-4, H2AC17,
H2AC8, H2AX, H2BC12, H3C2, H4C5, H4C8, HAAO, HAUS8, HGH1, HMBS, HMGN2, HSD11B2, HSPA1A, IGFN1, IGSF6, ING4, KIF12, KRT10, KRT76, KRT81, LGALS4, LIF, LRRN4, LYZ, MAP2K3,
MED10, MED6, METTL24, MGAM2, MLXIPL, MRPL48, MRPS15, MUC3A, MXRA8, MYDGF, MYL6, NDUFA10, NDUFA11, NHERF2, NMUR1, NPHP1, NUS1, OR6K2, PAX8, POLR2J2-UPK3BL1, POLR2L, POP4, PRR16, PSMC1, PSMC5,
PSMD13, QRFPR, RAB20, RGPD5, RHEBL1, RIMBP3, RPL12, RPL19, RPL35, RPL36A, RPL5, RPLP1, RPS16, RPS17, RPS18, RPS3A, RSKR, RSPO3, SAC3D1, SCAMP2, SELENOS, SEPTIN14, SFR1, SFXN4, SH3D19,
SHROOM4, SIRPB1, SLC1A5, SLC2A4RG, SLCO3A1, SMARCA1, SMIM10, SMIM38, SNRPE, SSR4, SSU72, SUMO2, TBC1D8B, TCTN1, TFDP1, TGFB1I1, TIMM44, TIPRL, TMEM256, TMPRSS11F, TMSB4X, TNIP2, TRNAU1AP, TRNP1, TSPAN6,
TULP1, UFD1, VASP, ZC3H15, ZIC2, ZNF654, ZNG1B, ZWILCH
